Organism: Danio rerio
Source: Alliance of Genome Resources curated wild-type expression
Aspect: zebrafish anatomy

Genes expressed here (127):
- furina (furin, paired basic amino acid cleaving enzyme a): (Pharyngula:Prim-5, RNA in situ) PMID:20419147
- dlx2a (distal-less homeobox 2a): (Pharyngula:Prim-5, RNA in situ) PMID:20836130
- csgalnact1a (chondroitin sulfate N-acetylgalactosaminyltransferase 1a): (Pharyngula:Prim-25, RNA in situ) PMID:23703795; (Hatching:Long-pec, RNA in situ) PMID:23703795
- angptl7 (angiopoietin like 7): (Segmentation:20-25 somites, RNA in situ); (Pharyngula:Prim-5, RNA in situ); 3 more
- ssr3 (signal sequence receptor, gamma): (Segmentation:20-25 somites, RNA in situ); (Segmentation:26+ somites, RNA in situ); 3 more
- bmp2b (bone morphogenetic protein 2b): (Segmentation:26+ somites, RNA in situ); (Segmentation:20-25 somites, RNA in situ); 1 more
- junbb (JunB proto-oncogene, AP-1 transcription factor subunit b): (Pharyngula:Prim-5, RNA in situ); (Pharyngula:Prim-25, RNA in situ); 3 more
- sp9 (sp9 transcription factor): (Pharyngula:Prim-5, RNA in situ) PMID:17258191
- nid2a (nidogen 2a (osteonidogen)): (Segmentation:26+ somites, RNA in situ); (Pharyngula:Prim-25, RNA in situ); 5 more
- col27a1a (collagen, type XXVII, alpha 1a): (Pharyngula:Prim-5, RNA in situ) PMID:20041163
- hmcn1 (hemicentin 1): (Pharyngula:Prim-25, RNA in situ); (Pharyngula:Prim-5, RNA in situ) PMID:26110643; 5 more
- tpbg (trophoblast glycoprotein): (Pharyngula:Prim-25, RNA in situ); (Segmentation:26+ somites, RNA in situ); 3 more
- and4 (actinodin4): (Larval:Protruding-mouth, RNA in situ) PMID:20574421; (Pharyngula:Prim-25, RNA in situ) PMID:20574421; 2 more
- bcam (basal cell adhesion molecule (Lutheran blood group)): (Pharyngula:High-pec, RNA in situ); (Hatching:Long-pec, RNA in situ)
- fbn3 (fibrillin 3): (Pharyngula:Prim-5, RNA in situ) PMID:18816837; (Pharyngula:Prim-5, RNA in situ) PMID:20419147
- bambib (BMP and activin membrane bound inhibitor b): (Pharyngula:Prim-5, RNA in situ); (Segmentation:26+ somites, RNA in situ); 5 more
- fkbp10b (FKBP prolyl isomerase 10b): (Pharyngula:Prim-25, RNA in situ); (Pharyngula:Prim-15, RNA in situ)
- col5a2a (collagen, type V, alpha 2a): (Pharyngula:Prim-25, RNA in situ); (Segmentation:26+ somites, RNA in situ); 3 more
- krt97 (keratin 97): (Pharyngula:Prim-25, RNA in situ); (Segmentation:26+ somites, RNA in situ); 3 more
- col14a1a (collagen, type XIV, alpha 1a): (Segmentation:26+ somites, RNA in situ); (Pharyngula:Prim-5, RNA in situ); 2 more
- lamb1a (laminin subunit beta 1a): (Segmentation:20-25 somites, RNA in situ); (Pharyngula:Prim-5, RNA in situ) PMID:21246659; 4 more
- cxcr4a (C-X-C motif chemokine receptor 4a): (Pharyngula:Prim-5, RNA in situ) PMID:20836130
- apoeb (apolipoprotein Eb): (Pharyngula:Prim-5, RNA in situ); (Pharyngula:Prim-15, RNA in situ); 7 more
- zic2a (zic family member 2 (odd-paired homolog, Drosophila), a): (Pharyngula:Prim-5, RNA in situ) PMID:18248235
- il17rd (interleukin 17 receptor D): (Pharyngula:Prim-25, RNA in situ); (Pharyngula:Prim-15, RNA in situ)
- fgf24 (fibroblast growth factor 24): (Pharyngula:Prim-5, RNA in situ) PMID:17258191
- pacsin3 (protein kinase C and casein kinase substrate in neurons 3): (Hatching:Long-pec, RNA in situ); (Pharyngula:High-pec, RNA in situ)
- zgc:66479 (zgc:66479): (Pharyngula:Prim-25, RNA in situ); (Pharyngula:Prim-15, RNA in situ)
- ecm2 (extracellular matrix protein 2, female organ and adipocyte specific): (Hatching:Long-pec, RNA in situ); (Pharyngula:Prim-5, RNA in situ); 5 more
- mxi1 (max interactor 1, dimerization protein): (Segmentation:20-25 somites, RNA in situ); (Pharyngula:Prim-25, RNA in situ); 3 more
- lamc1 (laminin subunit gamma 1): (Larval:Protruding-mouth, RNA in situ) PMID:21246659; (Hatching:Long-pec, RNA in situ) PMID:21246659; 1 more
- dlx4b (distal-less homeobox 4b): (Segmentation:26+ somites, RNA in situ); (Segmentation:20-25 somites, RNA in situ); 2 more
- hey1 (hes related family bHLH transcription factor with YRPW motif 1): (Pharyngula:Prim-25, RNA in situ); (Pharyngula:Prim-5, RNA in situ); 6 more
- nrg2a (neuregulin 2a): (Pharyngula:Prim-5, RNA in situ) PMID:26110643
- hoxb13a (homeobox B13a): (Pharyngula:Prim-5, RNA in situ) PMID:38241378; (Hatching:Long-pec, RNA in situ) PMID:38241378
- hoxc13a (homeobox C13a): (Hatching:Long-pec, RNA in situ) PMID:38241378; (Pharyngula:Prim-5, RNA in situ) PMID:38241378
- im:6911434 (im:6911434): (Pharyngula:High-pec, RNA in situ); (Hatching:Long-pec, RNA in situ)
- zgc:92380 (zgc:92380): (Segmentation:20-25 somites, RNA in situ); (Pharyngula:Prim-5, RNA in situ); 5 more
- cyp1a (cytochrome P450, family 1, subfamily A): (Hatching:Long-pec, RNA in situ); (Segmentation:26+ somites, RNA in situ); 5 more
- msx2a (muscle segment homeobox 2a): (Pharyngula:Prim-5, RNA in situ) PMID:7768177; (Pharyngula:Prim-5, RNA in situ); 5 more
- lama4 (laminin subunit alpha 4): (Larval:Protruding-mouth, RNA in situ) PMID:21246659
- tcf7 (transcription factor 7): (Pharyngula:Prim-25, RNA in situ) PMID:18065431; (Pharyngula:Prim-5, RNA in situ) PMID:18065431; 1 more
- plekhh1 (pleckstrin homology, MyTH4 and FERM domain containing H1): (Segmentation:26+ somites, RNA in situ); (Pharyngula:Prim-25, RNA in situ); 3 more
- rspo2 (R-spondin 2): (Pharyngula:Prim-5, RNA in situ) PMID:25448983; (Pharyngula:Prim-25, RNA in situ) PMID:25448983; 2 more
- hgd (homogentisate 1,2-dioxygenase): (Pharyngula:Prim-25, RNA in situ); (Pharyngula:Prim-15, RNA in situ); 2 more
- calr3b (calreticulin 3b): (Pharyngula:Prim-5, RNA in situ); (Segmentation:20-25 somites, RNA in situ); 1 more
- sesn1 (sestrin 1): (Pharyngula:Prim-25, RNA in situ); (Pharyngula:Prim-15, RNA in situ)
- twist1b (twist family bHLH transcription factor 1b): (Hatching:Long-pec, RNA in situ) PMID:19565261; (Larval:Protruding-mouth, RNA in situ) PMID:19565261
- sdc2 (syndecan 2): (Pharyngula:Prim-25, RNA in situ); (Pharyngula:Prim-15, RNA in situ)
- ucp1 (uncoupling protein 1): (Larval:Day 5, RNA in situ); (Pharyngula:High-pec, RNA in situ); 1 more
- im:7142667 (im:7142667): (Pharyngula:Prim-25, RNA in situ); (Segmentation:20-25 somites, RNA in situ); 3 more
- brinp1 (BMP/retinoic acid inducible neural specific 1): (Larval:Protruding-mouth, RNA in situ) PMID:25981450; (Hatching:Long-pec, RNA in situ) PMID:25981450
- fstl1a (follistatin like 1a): (Pharyngula:Prim-25, RNA in situ) PMID:16890217; (Pharyngula:Prim-5, RNA in situ) PMID:16890217; 1 more
- frem2a (FRAS1 related extracellular matrix 2a): (Hatching:Long-pec, RNA in situ) PMID:20419147; (Pharyngula:Prim-5, RNA in situ) PMID:20419147; 2 more
- fgf8a (fibroblast growth factor 8a): (Pharyngula:Prim-15, RNA in situ); (Pharyngula:High-pec, RNA in situ); 6 more
- linc-ntf4/5: (Pharyngula:Prim-5, RNA in situ) PMID:29322524
- septin9a (septin 9a): (Pharyngula:High-pec, RNA in situ); (Hatching:Long-pec, RNA in situ)
- dlx3b (distal-less homeobox 3b): (Pharyngula:Prim-25, RNA in situ); (Pharyngula:Prim-5, RNA in situ) PMID:21264220; 5 more
- parp16 (poly (ADP-ribose) polymerase family, member 16): (Pharyngula:High-pec, RNA in situ); (Pharyngula:Prim-25, RNA in situ); 3 more
- plk1 (polo-like kinase 1 (Drosophila)): (Pharyngula:Prim-5, RNA in situ) PMID:20553902
- msx2b (muscle segment homeobox 2b): (Pharyngula:Prim-5, RNA in situ) PMID:7768177; (Pharyngula:Prim-5, RNA in situ); 5 more
- fermt1 (FERM domain containing kindlin 1): (Larval:Protruding-mouth, RNA in situ) PMID:23549420; (Pharyngula:Prim-5, RNA in situ) PMID:23549420
- and3 (actinodin3): (Hatching:Long-pec, RNA in situ) PMID:20574421; (Pharyngula:Prim-5, RNA in situ) PMID:20574421; 2 more
- hapln3 (hyaluronan and proteoglycan link protein 3): (Pharyngula:Prim-25, RNA in situ); (Pharyngula:Prim-5, RNA in situ); 5 more
- frem2b (FRAS1 related extracellular matrix 2b): (Hatching:Long-pec, RNA in situ) PMID:20419147
- gbx2 (gastrulation brain homeobox 2): (Pharyngula:Prim-15, RNA in situ) PMID:29787751; (Pharyngula:Prim-25, RNA in situ) PMID:29787751; 1 more
- im:7150988 (im:7150988): (Segmentation:20-25 somites, RNA in situ); (Pharyngula:Prim-5, RNA in situ); 3 more
- cnn2 (calponin 2): (Pharyngula:Prim-5, RNA in situ) PMID:16317011; (Pharyngula:Prim-15, RNA in situ) PMID:16317011
- slit3 (slit homolog 3 (Drosophila)): (Pharyngula:Prim-15, RNA in situ); (Segmentation:26+ somites, RNA in situ); 5 more
- lrrc17 (leucine rich repeat containing 17): (Pharyngula:Prim-15, RNA in situ); (Pharyngula:Prim-25, RNA in situ)
- st3gal8 (ST3 beta-galactoside alpha-2,3-sialyltransferase 8): (Pharyngula:Prim-25, RNA in situ); (Hatching:Long-pec, RNA in situ); 2 more
- fmodb (fibromodulin b): (Pharyngula:Prim-15, RNA in situ); (Pharyngula:Prim-5, RNA in situ); 6 more
- angptl6 (angiopoietin like 6): (Pharyngula:Prim-15, RNA in situ); (Pharyngula:Prim-25, RNA in situ); 5 more
- klf15 (KLF transcription factor 15): (Pharyngula:High-pec, RNA in situ); (Hatching:Long-pec, RNA in situ)
- tp63 (tumor protein p63): (Pharyngula:Prim-15, immunohistochemistry) PMID:20419147
- jag1b (jagged canonical Notch ligand 1b): (Hatching:Long-pec, RNA in situ) PMID:30327840
- lhfpl6 (LHFPL tetraspan subfamily member 6): (Segmentation:20-25 somites, RNA in situ); (Segmentation:26+ somites, RNA in situ); 1 more
- robo3 (roundabout, axon guidance receptor, homolog 3 (Drosophila)): (Pharyngula:High-pec, RNA in situ); (Hatching:Long-pec, RNA in situ); 2 more
- slmapb (sarcolemma associated protein b): (Hatching:Long-pec, RNA in situ); (Pharyngula:High-pec, RNA in situ)
- arhgef25b (Rho guanine nucleotide exchange factor 25b): (Pharyngula:Prim-25, RNA in situ) PMID:26110643
- grip1 (glutamate receptor interacting protein 1): (Pharyngula:Prim-5, RNA in situ) PMID:26110643; (Pharyngula:Prim-5, RNA in situ) PMID:20419147
- dlx5a (distal-less homeobox 5a): (Hatching:Long-pec, RNA in situ); (Pharyngula:High-pec, RNA in situ); 6 more
- sp8a (sp8 transcription factor a): (Segmentation:26+ somites, RNA in situ); (Hatching:Long-pec, RNA in situ); 5 more
- im:7163280: (Segmentation:20-25 somites, RNA in situ); (Pharyngula:Prim-25, RNA in situ); 5 more
- lamc3 (laminin subunit gamma 3): (Larval:Protruding-mouth, RNA in situ) PMID:21246659
- fras1 (Fraser extracellular matrix complex subunit 1): (Pharyngula:Prim-15, immunohistochemistry) PMID:20419147; (Pharyngula:Prim-5, RNA in situ) PMID:18816440; 6 more
- gdf6a (growth differentiation factor 6a): (Pharyngula:Prim-25, RNA in situ); (Pharyngula:Prim-15, RNA in situ); 2 more
- igfbp5b (insulin like growth factor binding protein 5b): (Segmentation:26+ somites, RNA in situ); (Segmentation:20-25 somites, RNA in situ); 3 more
- msx3 (muscle segment homeobox 3): (Pharyngula:Prim-5, RNA in situ) PMID:7768177; (Hatching:Long-pec, RNA in situ) PMID:24858471; 1 more
- gja1b (gap junction protein alpha 1b): (Larval:Day 5, RNA in situ) PMID:15895415
- smtnl2 (smoothelin like 2): (Segmentation:26+ somites, RNA in situ); (Segmentation:20-25 somites, RNA in situ); 1 more
- lamb1b (laminin subunit beta 1b): (Hatching:Long-pec, RNA in situ) PMID:21246659; (Larval:Protruding-mouth, RNA in situ) PMID:21246659
- lrp4 (low density lipoprotein receptor-related protein 4): (Pharyngula:Prim-5, RNA in situ) PMID:30327840
- vwa2 (von Willebrand factor A domain containing 2): (Larval:Day 5, immunohistochemistry) PMID:19861176; (Pharyngula:Prim-5, immunohistochemistry) PMID:19861176; 2 more
- col1a1a (collagen, type I, alpha 1a): (Pharyngula:High-pec, RNA in situ); (Pharyngula:Prim-5, RNA in situ) PMID:26876635; 4 more
- mia3 (MIA SH3 domain ER export factor 3): (Larval:Day 5, RNA in situ)
- has3 (hyaluronan synthase 3): (Pharyngula:Prim-5, RNA in situ); (Hatching:Long-pec, RNA in situ); 5 more
- lamb4 (laminin subunit beta 4): (Pharyngula:Prim-5, RNA in situ) PMID:21246659; (Hatching:Long-pec, RNA in situ) PMID:21246659
- cxcr4b (C-X-C motif chemokine receptor 4b): (Segmentation:20-25 somites, RNA in situ); (Pharyngula:Prim-5, RNA in situ); 1 more
- gmnn (geminin DNA replication inhibitor): (Pharyngula:Prim-5, RNA in situ) PMID:19307597; (Pharyngula:Prim-5, RNA in situ); 2 more
- ackr3b (atypical chemokine receptor 3b): (Pharyngula:Prim-5, RNA in situ); (Segmentation:26+ somites, RNA in situ); 1 more
- alcamb (activated leukocyte cell adhesion molecule b): (Pharyngula:Prim-15, RNA in situ) PMID:16750657; (Pharyngula:Prim-15, RNA in situ); 2 more
- lama5 (laminin subunit alpha 5): (Pharyngula:Prim-5, RNA in situ) PMID:17919534; (Pharyngula:Prim-15, RNA in situ) PMID:25519245; 2 more
- alpi.1 (alkaline phosphatase, intestinal, tandem duplicate 1): (Pharyngula:Prim-25, RNA in situ); (Segmentation:20-25 somites, RNA in situ); 3 more
- bmp2a (bone morphogenetic protein 2a): (Segmentation:20-25 somites, RNA in situ); (Pharyngula:Prim-25, RNA in situ); 3 more
- esrp1 (epithelial splicing regulatory protein 1): (Pharyngula:Prim-5, RNA in situ) PMID:29180615
- dkk1b (dickkopf WNT signaling pathway inhibitor 1b): (Pharyngula:Prim-5, RNA in situ) PMID:10625541
- frem3 (Fras1 related extracellular matrix 3): (Pharyngula:Prim-5, RNA in situ) PMID:18816440; (Pharyngula:Prim-5, RNA in situ) PMID:20419147
- fthl27 (ferritin, heavy polypeptide-like 27): (Pharyngula:Prim-25, RNA in situ); (Pharyngula:Prim-15, RNA in situ)
- hpdb (4-hydroxyphenylpyruvate dioxygenase b): (Pharyngula:Prim-15, RNA in situ); (Pharyngula:High-pec, RNA in situ); 5 more
- tmem231 (transmembrane protein 231): (Hatching:Long-pec, RNA in situ); (Segmentation:20-25 somites, RNA in situ); 5 more
- and2 (actinodin2): (Larval:Protruding-mouth, RNA in situ) PMID:20574421; (Hatching:Long-pec, RNA in situ) PMID:20574421; 3 more
- unc5b (unc-5 netrin receptor B): (Pharyngula:Prim-5, RNA in situ); (Pharyngula:Prim-25, RNA in situ); 5 more
- dhrs3b (dehydrogenase/reductase 3b): (Segmentation:26+ somites, RNA in situ); (Segmentation:20-25 somites, RNA in situ); 3 more
- surf4l (surfeit 4, like): (Pharyngula:High-pec, RNA in situ); (Hatching:Long-pec, RNA in situ); 2 more
- chsy1 (chondroitin sulfate synthase 1): (Pharyngula:Prim-5, RNA in situ) PMID:21129728
- msx1b (muscle segment homeobox 1b): (Pharyngula:Prim-5, RNA in situ) PMID:30889190; (Pharyngula:Prim-5, RNA in situ) PMID:7768177; 1 more
- itga3b (integrin subunit alpha 3b): (Pharyngula:Prim-5, RNA in situ) PMID:20419147
- arl4ca (ARF like GTPase 4Ca): (Pharyngula:Prim-15, RNA in situ); (Segmentation:26+ somites, RNA in situ); 5 more
- fndc3a (fibronectin type III domain containing 3A): (Pharyngula:Prim-15, RNA in situ) PMID:31527654; (Pharyngula:Prim-5, RNA in situ) PMID:31527654; 2 more
- sp8b (sp8 transcription factor b): (Segmentation:26+ somites, RNA in situ); (Pharyngula:Prim-5, RNA in situ); 5 more
- hmcn2 (hemicentin 2): (Hatching:Long-pec, RNA in situ) PMID:20419147; (Pharyngula:Prim-5, RNA in situ) PMID:20419147; 1 more
- kdelr3 (KDEL endoplasmic reticulum protein retention receptor 3): (Pharyngula:Prim-15, RNA in situ); (Pharyngula:Prim-25, RNA in situ)
- mmp11a (matrix metallopeptidase 11a): (Larval:Day 4, immunohistochemistry) PMID:31816958; (Larval:Protruding-mouth, immunohistochemistry) PMID:31816958
- frem1a (Fras1 related extracellular matrix 1a): (Pharyngula:Prim-5, RNA in situ) PMID:20419147; (Pharyngula:Prim-5, RNA in situ) PMID:18816440
- and1 (actinodin1): (Pharyngula:Prim-25, RNA in situ) PMID:20574421; (Pharyngula:Prim-5, RNA in situ) PMID:20574421; 5 more
- sb:cb653 (sb:cb653): (Pharyngula:Prim-5, RNA in situ); (Segmentation:26+ somites, RNA in situ); 1 more

Further genes annotated to more specific terms (36):
- atp1b3a (ATPase Na+/K+ transporting subunit beta 3a)
- bmp1a (bone morphogenetic protein 1a)
- bmp7b (bone morphogenetic protein 7b)
- carmil1 (capping protein regulator and myosin 1 linker 1)
- clint1a (clathrin interactor 1a)
- col12a1a (collagen, type XII, alpha 1a)
- col2a1b (collagen, type II, alpha 1b)
- egfl6 (EGF like domain multiple 6)
- esrp2 (epithelial splicing regulatory protein 2)
- eve1 (even-skipped-like1)
- fbln1 (fibulin 1)
- fgf16 (fibroblast growth factor 16)
- fibinb (fin bud initiation factor b)
- galnt18b (UDP-N-acetyl-alpha-D-galactosamine:polypeptide N-acetylgalactosaminyltransferase 18b)
- gpc5a (glypican 5a)
- hivep3a (HIVEP zinc finger 3a)
- hs3st3b1b (heparan sulfate-glucosamine 3-sulfotransferase 3B1b)
- id:ibd3148 (id:ibd3148)
- kank3 (KN motif and ankyrin repeat domains 3)
- kremen1 (kringle containing transmembrane protein 1)
- myd88 (MYD88 innate immune signal transduction adaptor)
- ocrl (OCRL inositol polyphosphate-5-phosphatase)
- ogna (osteoglycin, paralog a)
- plod2 (procollagen-lysine, 2-oxoglutarate 5-dioxygenase 2)
- prdm1a (PR domain containing 1a, with ZNF domain)
- rgs3a (regulator of G protein signaling 3a)
- rnpc3 (RNA-binding region (RNP1, RRM) containing 3)
- sall1a (spalt-like transcription factor 1a)
- sfrp1a (secreted frizzled-related protein 1a)
- sfrp5 (secreted frizzled-related protein 5)
- sparc (secreted protein, acidic, cysteine-rich (osteonectin))
- spint1a (serine peptidase inhibitor, Kunitz type 1 a)
- sulf1 (sulfatase 1)
- sulf2a (sulfatase 2a)
- vcana (versican a)
- vcanb (versican b)

Structure: median fin fold
Surface structure that will develop into one of the median fins.  Extends from dorsal surface of fish, caudal to the 8th somite, to the ventral surface ending at the caudal side of the  vent.
Identifier: ZFA:0000040
Parent terms: is a surface structure
Child terms with annotated genes: fin fold actinotrichium (1); dorsal fin fold (16); apical ectodermal ridge median fin fold (6); mesenchyme median fin fold (7); ventral fin fold (37)
